Set: comedo carcinoma
Species: Homo sapiens
Database: Harmonizome dataset DISEASES Text-mining Gene-Disease Association Evidence Scores
Description: A carcinoma that is in situ (very early-stage breast cancer). (Human Disease Ontology, DOID_5670)
Set type: disease
Association: gene-disease associations from automated text-mining of biomedical literature
Measurement: association by text-mining

Genes (19):
ERBB2, ESR1, LXN, HNMT, HNRNPA1, NDUFS3, NDUFS4, PGR, LARS1, HGF, PTGER4, CBLIF, TYMP, TP53, ZNF135, KRT20, CHGA, KLK3, EGFR
